PD092228
Homo sapiens, Probes & Drugs

Targets (5):
- ADRA1A (adrenoceptor alpha 1A): cellular pActivity 9.52
- DRD2 (dopamine receptor D2): cellular pActivity 8.1
- HTR1A (5-hydroxytryptamine receptor 1A): biochemical pActivity 9.0
- HTR2A (5-hydroxytryptamine receptor 2A): cellular pActivity 9.82
- KCNH2 (potassium voltage-gated channel subfamily H member 2): cellular pActivity 6.84
